Organism: Homo sapiens
Source: Gene Ontology annotations
Aspect: biological process
Evidence codes: IBA biological aspect of ancestor; IDA direct assay; IEA electronic annotation; ISS sequence or structural similarity

Genes annotated directly (4):
- ABHD12B (abhydrolase domain containing 12B): involved in, IBA
- ABHD12 (abhydrolase domain containing 12, lysophospholipase): involved in, IDA PMID:30643283; IBA; IEA
- ABHD16A (abhydrolase domain containing 16A, phospholipase): involved in, ISS; IBA; IEA
- ABHD16B (abhydrolase domain containing 16B): involved in, IBA

GO term: phosphatidylserine catabolic process
The chemical reactions and pathways resulting in the breakdown of phosphatidylserines, any of a class of glycerophospholipids in which the phosphatidyl group is esterified to the hydroxyl group of L-serine.
Identifier: GO:0006660
Synonyms: phosphatidylserine breakdown; phosphatidylserine catabolism; phosphatidylserine degradation
Parent terms: is a phosphatidylserine metabolic process; is a modified amino acid catabolic process; is a glycerophospholipid catabolic process
